Artery - Aorta Female 30-39
Homo sapiens, Enrichr library GTEx Tissues V8 2023

Set type: genes expressed above or below average in a tissue or tissue sample
Resource: https://gtexportal.org/home/

Up-regulated or higher (100):
ADAMTSL3, ADRA1B, ADRA1D, ADRA2C, AEBP1, ANO1, ART4, ASPN, BGN, C1QTNF2, CDH13, CLEC18A, CNTN4, COL14A1, COL21A1, CPXM2, CRISPLD1, EFEMP1, ELN, EOGT, ERG, EXT1, FBLIM1, FBLN5, FGL2,
FIBIN, FILIP1L, FOXC1, FRZB, GABRR1, GDF7, GLIPR1, GRK5, HAUS7, HMCN1, IGFBP7, IL31RA, ITGA10, ITGA11, ITGA8, ITGA9, KALRN, KANK1, KCNK17, KLHL42, LDOC1, LGR6, LIMS3, LIMS4, LOXL1,
LTBP1, LTBP2, LTBP3, MAN2B2, MEGF6, MFGE8, MGP, MRAP2, MYH10, MYH9, MYOCD, NAV2, NOX4, NPR1, NXPH3, OGN, OMD, OSR1, PCDH7, PCDHB11, PDE5A, PDGFD, PID1, PKD2, PLD5,
PLS3, PMEPA1, PRDM16, PRDM6, PRKG1, PROS1, PTGIS, PXDC1, SCUBE3, SMOC2, SNX18, SOD3, SPARCL1, ST6GAL2, STAC, STK38L, SUSD5, TBXA2R, TC2N, THRB, TMEM47, TNFRSF11B, TPH1, WWP2, ZNF385D
